Disease: mucosulfatidosis
Species: Mus musculus
Database: Alliance of Genome Resources disease annotations
Description: A sphingolipidosis that is characterized by leukodystrophy, ichthyosis, skeletal abnormalities and shortened life expectancy and has material basis in mutation in the SUMF1 gene that results in deficiency in multiple sulfatase enzymes.
Identifier: DOID:0050441
Synonyms: juvenile sulfatidoses; juvenile sulfatidosis; MSD; multiple sulfatase deficiencies; multiple sulfatase deficiency; multiple sulfatase deficiency disease
Parent terms: is a autosomal recessive disease; is a sphingolipidosis; is a Sulfatidosis
Evidence codes: IEA electronic annotation; TAS traceable author statement

Associated genes (1):
- Sumf1 (sulfatase modifying factor 1): implicated, TAS (Sumf1<Gt(RST760)Byg>) PMID:17360554 | implicated via orthology, IEA based on SUMF1 (Hsa)
